Organism: Gallus gallus
Source: miEAA, miRBase Seed family mature

microRNAs (1):
gga-miR-2184a-3p

microRNA set: CAUGUGA
